DSCR3
Homo sapiens, Harmonizome dataset Pathway Commons Protein-Protein Interactions

Down syndrome critical region 3. The region of chromosome 21 between genes CBR and ERG (CBR-ERG region), which spans 2.5 Mb on 21q22.2, has been defined by analysis of patients with partial trisomy 21. It contributes significantly to the pathogenesis of many characteristics of Down syndrome, including morphological features, hypotonia, and mental retardation. The DSCR3 (Down syndrome critical region gene 3) gene is found in this region and is predictated to contain eight exons. DSCR3 is expressed in most tissues examined. [provided by RefSeq, Jul 2008] (NCBI Entrez Gene Database, 10311)

Link: http://www.ncbi.nlm.nih.gov/gene/10311
Set type: interacting protein
Association: protein-protein associations from low-throughput or high-throughput protein-protein interaction data
Measurement: association by data aggregation

Genes (4):
- HNF4A (hepatocyte nuclear factor 4 alpha)
- NRF1 (nuclear respiratory factor 1)
- UBC (ubiquitin C)
- MAPK6 (mitogen-activated protein kinase 6)
